Transcription factor: JUN (Jun proto-oncogene, AP-1 transcription factor subunit) (part 2 of 11)
Species: Homo sapiens
Database: UniBind robust binding sites
Method: ChIP-seq peaks with a well-placed motif match, within 1000 bases of a transcription start site; from most of the collection's experiments

Genes with a site, most supported first, continued:
FSCN1, POLR1F, HERPUD2, HERPUD2-AS1, H2AZ2, BUD23, DNAJC30, ABHD11, LIMK1, CLDN12, ENSG00000273299, LMTK2, CYP3A5, AC005050.3, HBP1, PNPLA8, LOC105375501, ENSG00000290319, ENSG00000248538, ENSG00000253695, PINX1, TACC1, SLC20A2, ENSG00000245910, SLC25A32,
DCAF13, ZNF252P-AS1, ZNF252P, CDC37L1, CDC37L1-DT, IFT74, LOC730098, AL162231.2, ENSG00000261215, CDC14B, TXN, POLE3, C9orf43, RGS3, GOLGA1, GEMIN8, ASB9, PIR, EIF1AX, ZNF182, SPACA5, COX7B, IDS, LOC124905237, SRSF10,
SNHG12, SNORA16A, OSBPL9, AL603840.1, EVI5, RBM15-AS1, SEC22B, RNVU1-6, ENSG00000233396, AC239799.2, TPM3, HAX1, THBS3-AS1, MIR92B, PRRC2C, METTL13, RABGAP1L, ARPC5, TSEN15, TIMM17A, ADIPOR1, DYRK3, DYRK3-AS1, DTL, INTS7,
RRP15, CNIH4, LGALS8, LGALS8-AS1, BX323046.2, HNRNPU, ZNF669, IL15RA, FAM107B, DCLRE1C, NEBL, ENSG00000231920, RN7SKP241, PPA1, ECD, FAM149B1, ENSG00000288559, NOC3L, FRAT2, ENSG00000225850, RRP12, GSTO1, ABLIM1, AC011092.3, RNF141,
SPTY2D1, BEST1, BSCL2, RPS6KA4, CDC42EP2, ENSG00000279243, AP000769.2, ANAPC15, RAB6A, AP002770.1, PAAF1, EMSY, AAMDC, CEP126, ENSG00000270868, KMT2A, RAD52, PEX5, AC018653.1, GPRC5A, AEBP2, SCAF11, ENSG00000289046, SLC38A2-AS1, BCDIN3D,
LIMA1, RARG, AAAS, TARBP2, SPRYD4, KICS2, ENSG00000243024, TMBIM4, ENSG00000228144, PWP1, RPLP0, MLXIP, IFT88, LOC105370103, HMGB1, ENSG00000280734, TM9SF2, IRS2, AL162497.1, PRMT5-DT, ACIN1, L3HYPDH, PCNX4, PCNX4-DT, FNTB,
PALS1, EIF2S1, ZFYVE26, AC013451.2, AHSA1, VIPAS39, ENSG00000284959, AL136040.2, AL049775.3, GOLGA5, CCDC85C, BAG5, SPTBN5, FBXO22, EFL1, ENSG00000286505, LUC7L, MAPK8IP3, ABCA17P, AMDHD2, ENSG00000288935, RBBP6, XPO6, RABEP2, SEPHS2,
ENSG00000260899, TMEM265, SIAH1, CHD9NB, ENSG00000246898, ACD, PARD6A, SLC7A6, DDX19A, DDX19A-DT, ZNF19, MEAK7, MAP1LC3B, CRK, ENSG00000181222, CD68, SCO1, ADPRM, ZNF18, ENSG00000289910, AC104024.4, MPRIP, B9D1, PSMD11, ENSG00000262879,
MRPL27, EME1, CCDC47, DDX42, SNORD104, SNHG25, SNORA50C, ENSG00000281311, PSMD12, SPHK1, RPTOR, LOC124904076, NPLOC4, AP002478.2, MAPRE2, VPS4B, RTTN, LOC105372180, TXNL4A, SIRT6, ANKRD24, PTPRS, ZNF121, ENSG00000167807, FDX2,
SYCE2, MIR5695, FARSA, NDUFB7, ELL, KXD1, MIR4530, EXOSC5, BCKDHA, PCAT19, RABAC1, TBC1D17, AKT1S1, PPP2R1A, PRPF31, TFPT, ZNF749, AC093904.1, MIR4757, ATAD2B, MPV17, ZNF512, ENSG00000259080, ATL2, SOCS5,
ENSG00000222005, LGALSL, ENSG00000223935, PPP3R1, NFU1, EXOC6B, CAPG, AC062037.3, ENSG00000232504, ZEB2-AS1, RIF1, SATB2, TYW5, MAIP1, ENSG00000229647, LRRFIP1, IDH3B, ENSG00000228293, LZTS3, ENSG00000289183, AP5S1, GINS1, NANP, ZNF337-AS1, ZNF337,
ENSG00000226465, ID1, ENSG00000289875, MROH8, BLCAP, CTSA, NEURL2, B4GALT5, ENSG00000130703, EEF1A2, ENSG00000268858, APP-DT, USP16, AF129075.2, IFNAR1, ENSG00000289238, AP001053.1, RRP1, Z93930.2, NKIRAS1, OSBPL10, ZNF860, AC099782.2, RFT1, ATXN7,
EOGT, CLDND1, TRMT10C, LOC105374088, TPRA1, SRPRB, AC080128.2, CEP70, COPB2, COPB2-DT, SELENOT, ARL14, SOX2-OT, TRA2B, LSG1, TMEM175, GAK, SLC75A1, SLC2A9-AS1, PACRGL, TMEM156, RFC1, RNU7-11P, N4BP2, ENSG00000284968,
RPL34-DT, RPL34, LINC02945, EXOSC9, ELF2, TBC1D9, ENSG00000273472, RPS3A, ENSG00000250771, ENSG00000251445, SPATA4, DAP, DAP-DT, NADK2, MRPS30, MRPS30-DT, ZBED3, PDE8B, HOMER1, CYSTM1, HARS2, HARS1, TAF7, ENSG00000288095, ARAP3,
SH3RF2, GRXCR2, SLC26A2, PDLIM7, NQO2-AS1, NQO2, LOC105374971, HSD17B8, KIFC1, FKBP5, BYSL, MED20, ENSG00000288721, RRP36, BEND6, SNX14, AKIRIN2, SGK1, ENSG00000236591, RAET1L, ENSG00000226445, CHLSN, ZFAND2A, ZFAND2A-DT, MIR4648,
ACTB, AC006483.2, UMAD1, ENSG00000283549, IL6, FKBP9, BBS9, DDX56, DDC-AS1, STYXL1, MDH2, RPL7P30, DUS4L, DUS4L-BCAP29, DOCK4, ZNF277, MKLN1, PAXIP1, PAXIP1-DT, AP006248.6, TNFRSF10B-AS1, ANK1, IKBKB, IKBKB-DT, RB1CC1,
RPS20, SNORD54, ENSG00000253603, LOC124906712, HAS2-AS1, PHF20L1, AC083843.2, ENSG00000289411, ZC3H3, RN7SKP175, AC067930.8, DNAJA1, GNE, GNA14-AS1, CKS2, NANS, TTC16, PTRH1, UBAC1, TUBB4B, ENSG00000285679, HMGN1P33, SMS, PLP2, HUWE1,
YIPF6, ENSG00000289038, OGT, JPX, ENSG00000274430, ENSG00000276784, RLIM, ZMAT1, MCTS1, RTL8A, PLEKHN1, ERRFI1, UBE4B, PEX14, ENSG00000285752, PNRC2, SYTL1, YTHDF2, ENSG00000289291, MATN1-AS1, SNRNP40, ZCCHC17, MTMR9LP, AIRIM, OOSP1P1,
PLK3, UROD, ZNF644, ATXN7L2, ENSG00000226419, SIKE1, ENSG00000290121, ECM1, ILF2, GBA1, RIT1, UBQLN4, LAMTOR2, DUSP23, UAP1, LAMC2, RGL1, ENSG00000226330, ENSG00000271680, HHIPL2, LOC124904546, DISC1, SH3BP5L, MIR3124, PITRM1,
CDNF, HSPA14, MSANTD7, AL158211.3, HNRNPF, SNCG, SHLD2, CPEB3, MARCHF5, CEP55, ARHGAP19, ARHGAP19-SLIT1, EDRF1-DT, PHRF1, TALDO1, TSPAN4, AMPD3, LDHA, PRMT3, LIN7C, BDNF-AS, TCP11L1, TRIM44, DDB1, SYT7,
TUT1, ENSG00000255508, TOP6BL, DHCR7, CLPB, POLD3, SPCS2, XRRA1, EMSY-DT, RSF1, DLG2, PICALM, AASDHPPT, KBTBD3, AP002755.1, AP000757.2, DDX6, USP2, KDM5A, CCDC77, ATF1, SP1, AC023509.3, ATF7, ATF7-NPFF,
ITGA5, RPS26, ATP5F1B, PTGES3, LOC390332, LRP1, DCTN2, YEATS4, CNOT2, PRANCR, LINC02453, IFT81, HSPB8, GOLGA3, ZNF268, CCDC169, CCDC169-SOHLH2, NUFIP1, GPALPP1, SSR1P2, CHD8, TOX4, RAB2B, ENSG00000259003, ENSG00000259054,
RBM23, ENSG00000237054, PRMT5, ENSG00000289979, SRP54, ENSG00000258704, PRORP, ENSG00000258790, VCPKMT, RTRAF, ERO1A, KTN1, PSMA3, ZBTB25, ZBTB1, EXD2, ENSG00000258793, BRF1, NIPA2, EIF2AK4, RPUSD2, RMDN3, SPPL2A, RNU6-90P, TCF12,
ENSG00000285253, ANXA2, SNAPC5, MIR4512, LRRC49, PTPN9, AKAP13, FURIN, RCCD1, ENSG00000258384, RAB11FIP3, E4F1, PDXDC1, ENSG00000258186, KATNIP, GTF3C1, SH2B1, ADCY7, ENSG00000260148, CYB5B, PSMD7, PSMD7-DT, MLKL, AC009139.1, RPL13,
ENSG00000200084, EMC6, TAX1BP3, ARRB2, ALOXE3, VAMP2, CTC1, PFAS, NDEL1, FAM222B, PHF12, JUP, NBR2, GOSR2, ENSG00000261886, ENSG00000262633, SP6, HOXB9, SNF8, ENSG00000289021, RNF43, LOC124904154, USP32, AC006947.1, PRKAR1A,
RPL38, GPRC5C, FDXR, MIR636, RN7SL454P, AC139149.1, PYCR1, MYL12A, AP005329.3, ENSG00000266955, AC106037.3, NPC1, ENSG00000280365, FAM174C, SGTA, LONP1, PNPLA6, PRKACA, GTPBP3, MIR3189, ZNF181, AC020910.5, TIMM50, PLAUR, SYMPK,
IRF2BP1, C19orf73, EPS8L1, SSC5D, ZNF587B, ENSG00000235497, PREPL, PRKCE, FBXO11, LOC100506235, MXD1, DOK1, EVA1A-AS, LOC105373496, AC092675.1, MITD1, MRPL30, TSLIG2, ENSG00000272994, NPHP1, MTLN, SFT2D3, ENSG00000275372, MARCHF7, AC009961.1,
WIPF1, NAB1, AC006460.2, TMEM237, AC007279.2, TMBIM1, CHPF, TMEM198, RHBDD1, ENSG00000290086, AC012076.1, TASP1, LINC00652, LCDR, LOC124904972, SRC, IFT52, Z98752.4, STK4, CEBPB, AP001442.1, GRIK1-AS3, MIS18A, AP001432.1, SNRPD3,
GUCD1, GGT1, SLC35E4, ANKRD54, DDX17, TMA7B, MCAT, ENSG00000273272, ENSG00000289947, LOC124906209, BHLHE40, RAD18, SMARCC1, SEMA3B, TWF2-DT, CEP15, MITF, RNU6-488P, CLDND1-AS1, IFT57, PHLDB2, NAA50, AC092468.1, BTNL12P, ABTB1,
MBNL1, RFC4, RPL39L, TNK2, SENP5, ENSG00000289446, IDUA, SEPSECS, ENSG00000281501, SMIM20, SMIM14, SMIM14-DT, LNX1-AS2, REST, AC009570.1, G3BP2, NUDT9, HERC5, SNHG8, SNORA24, ENSG00000145391, MTRR, FASTKD3, CCT5, ATPSCKMT,
TARS1, ENSG00000249572, NIPBL, NIPBL-DT, PRKAA1, ENSG00000288911, FBXO4, TMEM267, AC114956.3, SMIM15, ENSG00000251279, ZSWIM6, IPO11, ARSK, SKIC3, CSNK1G3, ENSG00000288766, ATOX1, AC008429.3, UIMC1, SYCP2L, ENSG00000289863, H2AC12, SKIC2, NELFE,
MAPK14, BTBD9, ENSG00000164393, LOC128092246, COL12A1, PNRC1, PTPRK, ENSG00000289190, ENSG00000280155, AL138916.1, RAET1E, ULBP3, PACRG, PRKN, COX19, AC006482.1, TAX1BP1, TAX1BP1-AS1, AQP1, GLI3, UBE2D4, MRPS17, CHCHD2, LINC00174, TMEM248,
GTF2I, SEM1, PPP1R35, PPP1R35-AS1, MOSPD3, SRPK2, SLC35B4, ENSG00000290095, CSGALNACT1-AS1, TNFRSF10B, AC107373.3, CCDC25, GTF2E2, MCM4, UBE2V2, RPS5P5, ENSG00000254182, UQCRB, UQCRB-AS1, OXR1, THEM6, LNCOC1, GSDMD, CCDC107, RMRP,
SEC61B, ALG2, AL359710.1, NR4A3, ZNF189, MRPL50, HDHD3, RC3H2, TOR1B, ABL1, POMT1, SPACA9, RNU6ATAC, RXRA, MIR4669, TMEM203, NDOR1, EXD3, NOXA1, PPP2R3B, AL732314.6, AKAP17A, GRIPAP1, PRICKLE3, ENSG00000289870,
EMD, SCNN1D, CDK11B, FO704657.1, SLC25A33, SDHB, ALDH4A1, SLC66A1, AKR7A2, SRRM1, SFN, ZMYM1, SFPQ, SNIP1, GNL2, AL513220.1, INPP5B, SF3A3, UTP11, MACF1, ZFP69B, ZNF684, DPH2, ERI3, EIF2B3,
TMEM69, MAGOH, MAGOH-DT, TTC4, PARS2, OMA1, AL035411.3, LRRC40, DDAH1, CLCA4-AS1, PSMA5, CEPT1, DRAM2, LINC02884, RSBN1, AL137856.1, HIPK1, MIR942, WARS2, WARS2-AS1, RNVU1-4, RNVU1-2A, RNVU1-2, MIR6077, H2AC21,
ADAMTSL4, ATP8B2, MIR9-1HG, PRCC, ENSG00000259788, SCYL3, TOR1AIP2, TOR1AIP1, AL353708.3, IER5, TPR, ODR4, PTGS2, ENSG00000273129, ELK4, NTRAS, ARID4B, GGPS1, AKT3, COX20, BX323046.1, ENSG00000272195, ENSG00000291045, AL596094.1, TAF3,
ENSG00000289920, MCM10, ENSG00000279029, ARHGAP21, MAP3K8, ENSG00000289874, CSGALNACT2, CSGALNACT2-DT, ZNF22-AS1, ZNF22, ENSG00000254929, DDIT4-AS1, RN7SL284P, IFIT2, FGFBP3, FGFBP3-AS1, TCTN3, NOLC1, ZDHHC6, VTI1A, HSPA12A, TIAL1, ATE1, ENSG00000226864, IKZF5,
ACADSB, AL589787.2, JAKMIP3, INPP5A, IFITM3, CARS1, AC108448.3, ZBED5, ZBED5-AS1, PSMA1, KIF18A, ALKBH3, ENSG00000246250, PACSIN3, PRPF19, NXF1, SNORD27, MARK2, NAA40, SNX15, AP000769.6, KAT5, MIR6860, CHKA, ENSG00000255236,
LAMTOR1, RNF169, BUD13-DT, AP004609.3, RPS25, MSANTD2, MSANTD2-AS1, ETS1, MIR6090, C1S, AC007655.1, ARHGDIB, BCAT1, ENSG00000255921, RASSF8, ENSG00000273015, SMAGP, MYG1, ENSG00000257477, RDH5, METTL1, EEF1AKMT3, LEMD3, LOC124902953, CEP83,
CEP83-DT, METAP2, TMPO, TMPO-AS1, SART3, ERP29, RPL7AP60, RPS20P31, TRIAP1, GATC, P2RX4, ARL6IP4, ZNF140, ALOX5AP, SPART, ENSG00000215483, MBNL2, ENSG00000285448, ERCC5, LINC00460, LRP10, MDP1, ENSG00000260669, SDR39U1, ENSG00000258744,
PNN-AS1, ARF6, TRIM9, PSMC6, ENSG00000258503, HIF1A, ENSG00000258777, PLEKHG3, ATP6V1D, PAPLN, ZNF410, YLPM1, FLVCR2, AC007686.3, IRF2BPL, LINC02288, HSP90AA1, SIVA1, INAFM2, CHAC1, SERINC4, HYPK, EID1, ENSG00000273674, GNB5,
ENSG00000259577, ARPP19, ZNF280D, BNIP2, ENSG00000259238, AAGAB, IQCH, ISL2, NHERF2, CEMP1, MIR3178, PRSS27, AC108134.2, ZNF200, ZNF263, ZNF174, ZSCAN32, TRAP1, TRIDDENT, NMRAL1, HAPSTR1, ENSG00000280265, NDUFAB1, LCMT1, LCMT1-AS1,
KDM8, AC009093.6, PPP4C, DCTPP1, ENSG00000288983, ENSG00000245694, CPNE2, RIPOR1, TERF2, AC009053.2, PDPR2P, TMEM170A, ENSG00000261717, ZC3H18, ENSG00000289151, ZNF778-DT, ENSG00000197912, URAHP, PITPNA, SPECC1, AC138207.4, ORMDL3, LRRC3C, AC090844.2, RARA,
EZH1, LINC00910, TMUB2, ASB16-AS1, VEZF1, MAP3K3, MILR1, PGS1, VAPA, OSBPL1A, SS18, ENSG00000267322, PMAIP1, ATP5F1D, ZNF77, DOHH, FEM1A, AC005523.1, HSD11B1L, CD320, ZNF266, ENSG00000287275, YIPF2, TIMM29, ZNF627,
FBXW9, SUGP1, MAU2, ENSG00000259242, ZNF43, LINC00662, RBM42, WDR62, THAP8, ZNF566, ZNF566-AS1, SIRT2, NFKBIB, RPL13A, SCAF1, PNKP, ENSG00000267265, ZNF628, ENSG00000269859, U2AF2, ZNF8-ERVK3-1, ZNF8-DT, ZNF8, CHMP2A, AC012065.1,
CLIP4, LTBP1, PPP1R21, ENSG00000272663, ERLEC1, ENSG00000115239, SPTBN1, PCBP1-AS1, USP39, IWS1, HAT1, ENSG00000237298, DUSP19, ENSG00000233766, CAVIN2, SLC39A10, HECW2-AS1, SF3B1, BZW1, BZW1-AS1, ENSG00000237892, METTL21A, ENSG00000233143, MIR6809, DAW1,
ENSG00000183514, MTERF4, ENSG00000289253, HDLBP, AL133396.2, EIF2S2, PROCR, AL359555.2, RALGAPB, TOMM34, TNNC2, ADRM1, PRPF6, MAP3K7CL, AF124730.1, SOD1, ENSG00000234509, ENSG00000205622, ENSG00000289445, TFF1, ATP6V1E1, COMT, RTCB, CBY1, FAM227A,
GTPBP1, APOBEC3C, ENSG00000284554, MIEF1, CMC1, CLASP2, SLC26A6, GPX1, LINC03143, ENSG00000244513, VGLL3, LRRC58, ENSG00000275348, ZNF148, ENSG00000289324, HPS3, IQCJ-SCHIP1, NMD3, AC061708.1, FYTTD1, FAM193A, STX18, STX18-AS1, SRP72, ENSG00000289393,
MOB1B, COX18, THAP9, THAP9-AS1, AFF1, LAMTOR3, MCUB, ANK2, C4orf33, C4orf51, MSMO1, FBXO8, CEP44, IRF2, AC084871.1, ENSG00000271980, MARCHF6-DT, SUB1, NIM1K, GPBP1, SREK1, AC025442.1, AK6, RAD17, TAF9,
ANKRA2, UTP15, IQGAP2, F2R, ENSG00000225407, RIOK2, CEP120, PITX1-AS1, PSD2-AS1, ENSG00000289478, AC110011.1, PRELID1, N4BP3, NHP2, ENSG00000289726, TRIM52, ENSG00000248275, LYRM4-AS1, GCNT2, RNF182, JARID2, MIR3143, TRIM26, ABCF1, ENSG00000290047,
MICA, ENSG00000289637, CCND3, BICRAL, GTPBP2, MRPS18A, UBE2J1, MAP3K7, LINC02532, ENSG00000287044, PKIB, CENPW, PDE7B-AS1, CCDC28A, CCDC28A-AS1, HIVEP2, FBXO5, AL080276.2, SFT2D1, TRA2A, STARD3NL, LOC124901619, OGDH, LINC03006, ENSG00000290729,
BET1, ATP5MF, ATP5MF-PTCD1, TAF6, CNPY4, NAPEPLD, ENSG00000275359, ENSG00000277583, AHCYL2, CREB3L2, ZNF786, XRCC2, ENSG00000253257, VPS37A, CNOT7, CSGALNACT1, TNFRSF10A, TNFRSF10A-DT, ENSG00000289853, ENSG00000289514, SMIM19, GEM, RRM2B, ENSG00000246263, EIF3E,
CYRIB, MROH1, VPS28, PLGRKT, HAUS6, CAAP1, AL355377.4, UNC13B, ZCCHC7, LOC105376034, KLF9, CARNMT1, CENPP, NOL8, MIRLET7A1HG, PRXL2C, PGAP4, RPL31P43, RBM18, MRRF, AL161731.1, ASB6, AK8, RALGDS, RBBP7,
KDM6A, SLC35A2, CCNB3, DIAPH2-AS1, ACSL4, VAMP7, AGRN, MIB2, AL691432.2, PEX10, DNAJC16, MIR4425, RHCE, MACO1, PEF1, ENSG00000235790, AC114488.3, SPOCD1, BSDC1, PPT1, NEXN-AS1, CDC14A, CHI3L2, PIAS3, RNVU1-21,
MIR5087, H2BC21, PRPF3, RPRD2, MINDY1, PRUNE1, MLLT11, POGZ, CRTC2, F11R, HSPA6, AL078645.1, GS1-204I12.4, CAMSAP2, CD46, PTPN14, TAF1A, TAF1A-AS1, WDR26, SDE2, ENSG00000289341, NUP133, ENSG00000223635, TTC13, ARV1,
TSNAX, TSNAX-DT, TSNAX-DISC1, ENSG00000287856, DESI2, GDI2, OTUD1, AL512603.2, AL359546.1, ZEB1, ZEB1-AS1, RNU6ATAC11P, AC069547.2, ANK3, AL592430.2, SRGN, TACR2, EIF4EBP2, ENSG00000279406, SEC24C, LOC124902453, SAMD8, NFKB2, CCDC186, MIR2110,
OAT, RHOG, CAVIN3, TMEM9B, ENSG00000254860, MIR6073, FAM111B, ENSG00000289635, ENSG00000257052, ZFTA, FERMT3, CAPN1, CAPN1-AS1, ENSG00000278050, ENSG00000278144, ENSG00000290026, TMEM134, PPP6R3, LTO1, DHCR7-DT, COA4, TENM4-AS1, PCF11, CTSC, LOC101929174,
SMCO4, SIK3, AP000936.1, TRAPPC4, ENSG00000283704, H2AX, RPUSD4, SIRAL1, COPS7A, AC125494.3, ENSG00000288814, ETNK1, ETNK1-DT, RASSF8-AS1, DENND5B-AS1, AMN1, AMN1-AS1, CCNT1, RND1, ENSG00000258017, TUBA1A, ATP5MC2, AC034102.3, CPSF6, CCT2,
MIR3913-1, MIR3913-2, PAWR, MIR7844, TMCC3, NUP37, PARPBP, TTC41P, TCP11L2, ENSG00000230731, GTF2F2, DIS3, PIBF1, GGACT, OSGEP, APEX1, EAPP, MBIP, AL132857.1, LOC105370460, FKBP3, ENSG00000258711, SOCS4, WDHD1, ACOT1,
FCF1, AREL1, TMED10, AL691403.2, ENSG00000259687, POMT2, GSTZ1, AL049775.2, GALC, PSMC1, BTBD7, UNC79, MARK3, MFAP1, FRMD5, SPG11, AC051619.8, TMOD3, SNX1, RNU5A-1, RNU5B-1, SMASR, ENSG00000259265, HEXA, HEXA-AS1,
ENSG00000260729, NPTN, ARID3B, COMMD4, PEAK1, HMG20A, ENSG00000291159, ENSG00000289464, FAM234A, ALG1, ERCC4, SMG1, ENSG00000260352, PALB2, DCTN5, RNF40, CFAP119, ARMC5, AC026471.1, GPT2, TENT4B, PSME3IP1, SLC38A7, GOT2, CTCF,
LOC100505942, NIP7, COG8, ENSG00000260537, C16orf46, ENSG00000245059, KLHDC4, ZNF778, MIR212, MIR132, GAS7, ZNF286A, ENSG00000255104, AC104024.3, TMEM97, SUPT6H, SDF2, RAB34, EVI2B, MED1, GRB7, ENSG00000267002, MPP3, DGKE, C17orf67,
RNVU1-34, RAD51C, TEX14, IGBP1C, AC005972.3, ERN1, ENSG00000289957, SMIM5, SRP68, SMCHD1, CBX3P2, ENSG00000267101, SLC66A2, CIRBP, NFIC, MFSD12, AC005786.2, DAPK3, CATSPERD, CLPP, AC011491.3, PEX11G, XAB2, PET100, ENSG00000268400,
TMED1, C19orf38, GET3, DNAJB1, AP1M1, AC020911.3, MYO9B, HAUS8, DDA1, HOMER3, AC092067.1, LINC02987, IRGQ, ZNF576, SRRM5, RELB, RSPH6A, BBC3, TMEM143, PRMT1, GARIN5A, EMC10, LENG8, ENSG00000268750, HS1BP3,
DTNB, IFT172, DPY30, ENSG00000288937, MSH2, CCDC88A, MDH1, WDPCP, ENSG00000260101, AFTPH, SPR, STAMBP, IL1R1, CCDC138, SLC20A1, UPP2, RBMS1, SSB, ENSG00000234663, STRADB, CREB1, ACSL3, EIF4E2, TIGD1, MIR5001,
NRSN2-AS1, ZNF343, PCNA, DTD1, ABHD12, UQCC1, ENSG00000235408, ZHX3, STK4-DT, ARFGEF2, PEDS1, ENSG00000273812, ENSG00000289634, DIDO1, ENSG00000226580, AP001596.1, PAXBP1, EPCIP-AS1, TTC3, HSF2BP, RRP1B, COL6A1, ESS2, MIF, OSBP2,
EIF3D, CDC42EP1, C22orf46P, IL17RC, ENSG00000288550, SGO1, ENSG00000231304, NR1D2, MLH1, EPM2AIP1, RPSA, EIF1B, ENTPD3-AS1, TCAIM, AC104187.1, EXOSC7, ZDHHC3, WDR6, GMPPB, MAPKAPK3, PTPRG-AS1, PPP4R2, POLQ, SEC22A, TMCC1,
PIK3R4, ARMC8, MRPS22, PLS1, COMMD2, MBNL1-AS1, NDUFB5, MRPL47, ENSG00000288698, DNAJC19, KLHL6-AS1, ABCF3, AC080129.1, ENSG00000233058, PPP1R2, NELFA, HTT, NFXL1, CRACD, LINC02380, CXCL2, ENSG00000289241, RCHY1, THAP6, NUP54,
ENSG00000286074, HNRNPDL, PLAC8, MAPK10, PTPN13, ABCG2, PDLIM5, PAPSS1, AP1AR, ENSG00000260526, ALPK1, ARSJ, AFG2A, NUDT6, HSPA4L, SCLT1, NOAZFP, ENSG00000287226, AGA, SNX25, EXOC3, LINC01513, ENSG00000289152, AC093278.2, TBCA,
AC020900.1, AC008883.3, FAM174A, FAM174A-DT, DCP2, ENSG00000279691, SKP1, ENSG00000287067, TMCO6, G3BP1, LOC100652758, STK10, LINC01411, RAB24, RMND5B, HNRNPAB, ENSG00000289390, ZFP62, AC008443.9, RIPK1, ENSG00000270504, FARS2, LYRM4, EDN1, JARID2-AS1,
E2F3, AL160400.1, H4C4, HMGN4, H2AC16, ZSCAN9, HCG18, TRIM39, HLA-E, LINC02569, IER3, HSPA1B, ENSG00000289829, HMGA1, CCDC167, TJAP1, POLR1C, CENPQ, MMUT, FAM135A, FAM135A-AS1, ZNF292, LOC124901355, MDN1, MANEA,
MANEA-DT, UFL1, ENSG00000233797, RNU6-1106P, TSPYL4, GOPC, ENSG00000290029, ENSG00000232618, DYNLT1, LOC100289495, RNF216P1, ENSG00000235944, ENSG00000291099, FAM220A, SMIM10L3, AGR2, HDAC9, DPY19L1, RALA, AC004837.4, C7orf25, FASTKD4, FIGNL1, GRB10, ZNF138,
ASL, PMS2P3, ZP3, ENSG00000278388, ZNF789, FIS1, PUS7, DNAJB9, THAP5, LSM8, FLNC, CUL1, AC005229.4, LMBR1, DNAJB6, SLC39A14, AC105046.2, RNU6-1276P, GSR, AC124067.2, PLPBP, NSD3, AC087623.2, LETM2, AC022034.4,
AC084082.1, VCPIP1, C8orf44-SGK3, STAU2-AS1, LINC01111, NBN, OTUD6B, OTUD6B-AS1, SLEAR, NACA4P, CTHRC1, MED30, MYC, EFR3A, ENSG00000289405, EEF1D, TIGD5, SLC52A2, FBXL6, KDM4C, RPS6, PLAA, TZMP1, CHMP5, BAG1,
UBE2R2, TMEM8B, ZNF483, ZBTB6, LOC613206, ARPC5L, ENSG00000289285, PPP6C, AL360268.1, IER5L, NUP214, ENSG00000289000, SETX, DIPK1B, USP11, SYN1, TSPYL2, MAGT1, CSTF2, ARMCX3, NXT2, ELF4, EOLA2, EOLA2-DT, IDH3G,
SSR4, FUNDC2, DDX3Y, TNFRSF9, CTNNBIP1, RNU5E-1, AL021155.5, LUZP1, ENSG00000289014, ZNF436, SH3BGRL3, GPN2, IQCC, ENSG00000224066, RIMKLA, P3H1, SLC2A1, SLC2A1-DT, AKR1A1, RAD54L, CPT2, NDC1, TMEM59, ITGB3BP, EFCAB7,
ZRANB2-DT, AC092807.3, ABCD3, AC118469.2, ALG14, SLC71A1, ENSG00000288826, DBT, ENSG00000230287, AL359258.2, HIPK1-AS1, WDR3, GDAP2, LOC105378933, AL139420.2, RNVU1-31, GPHRA, NBPF25P, PDZK1, ENSG00000287978, ACP6, H2BC18, OTUD7B, ANP32E, PSMB4,
INTS3, MIR6737, CREB3L4, IL6R-AS1, CKS1B, SCAMP3, PFDN2, NIT1, UCK2, ATP1B1, FIRRM, METTL18, DARS2, CENPL, CEP350, AL353708.1, ENSG00000230124, XPR1, ASCL5, ENSG00000228288, AC098934.4, AC244034.2, KCTD3, EPRS1, AIDA,
BROX, AC099066.1, H2AC25, H2BC26, RN7SKP276, AL359259.1, EXO1, ENSG00000288723, MAP1LC3C, LINC01347, ENSG00000224727, GTPBP4, AL359878.1, AKR1C3, PHYH, PTER, ARHGAP12, ENSG00000234811, MAPK8, TFAM, LRRC20, CHST3, PPP3CB, PPP3CB-AS1, ZNF503-AS2,
PRXL2A, PTEN, PANK1, CWF19L1, NT5C2, SH3PXD2A-AS1, LOC102724351, PDZD8, CHST15, EDRF1, AL158835.2, GLRX3, SIRT3, PSMD13, AC136475.5, USP47, COPB1, NUCB2, PDHX, APIP, ENSG00000255443, PATL1, VPS37C, TMEM138, TAF6L,
AP001160.2, LTBP3, BBS1, CCS, CCDC87, RBM14, RBM14-RBM4, TCIRG1, KMT5B, RNF121, XNDC1N, XNDC1N-ZNF705EP-ALG1L9P, TMEM126A, SIDT2, CCDC15, CCDC15-DT, AC005293.1, SMIM10L1, AC134349.1, BORCS5, LOH12CR2, C2CD5, ENSG00000250166, PPFIBP1, PPHLN1,
TWF1, ENSG00000269514, MMP19, RPL41, RBMS2, CYP27B1, ENSG00000257921, OSBPL8, ENSG00000257526, BTG1, ENSG00000245904, SLC25A3, CHST11, AC078929.1, VPS29, LOC105370024, PRKAB1-AS1, KDM2B, RSRC2, KNTC1, EP400P1, CHFR, ENSG00000236617, MTMR6, RNF6,
HSPH1, DCLK1, ZC3H13, CPB2-AS1, RB1, RB1-DT, FNDC3A, DLEU2, DHRS12, ENSG00000231856, ENSG00000289204, C14orf119, AP4S1, MIS18BP1, COX16, LINC02274, FOS, SPATA7, PPP4R3A, EVL, YY1, DYNC1H1, NSMCE3, TJP1, SPRED1,
VPS18, NDUFAF1, JMJD7-PLA2G4B, JMJD7, AC020659.2, CDAN1, MAPDA, LCMT2, ENSG00000259595, AC051619.7, RPS13P8, ENSG00000240163, RNU6-1, UACA, UNC45A, CHD2, SPATA41, RAB40C, CRAMP1, IFT140, ABCA3, ATP6V0C, ENSG00000259784, SRRM2, SRRM2-AS1,
AC004233.3, NUDT16L1, GLYR1, NAGPA, AC026401.2, ARL6IP1, ENSG00000260342, THUMPD1, SMG1P3, PLK1, YPEL3, YPEL3-DT, MIR762HG, ZNF668, ADGRG3, ENSG00000245768, MATCAP1, GFOD2, TSNAXIP1, RANBP10, ENSG00000261884, CMTR2, LOC102723786, CDH13-AS2, COX4I1,
EMC8, ENSG00000289423, BANP, ENSG00000279812, GPS2, FLII, VTN, ERAL1, MIR193A, CCT6B, ZNF830, PEX12, RPL19, FBXL20, AC005288.1, HEXIM1, AC142472.1, ARHGAP27, ATP5MC1, NME2, ENSG00000286732, MRC2, GAA, ENSG00000289764, FOXK2,
YES1, SPIRE1, ZNF271P, ACAA2, SCARNA17, ENSG00000252139, PALM, PTBP1, AC012615.1, CSNK1G2, TIMM13, ZNF555, TJP3, PIAS4, SEMA6B, RPL36, MICOS13, ELAVL1, ENSG00000289255, TYK2, SPC24, ENSG00000267174, JUNB, ENSG00000267598, KLF2-DT,
ENSG00000289330, CCDC124, PGPEP1, ENSG00000269019, LPAR2, NFKBID, ZNF540, ZNF571, GMFG, SAMD4B, AC011445.2, PAF1, MED29, PAFAH1B3, PRR19, NKPD1, TPRX2, PRR12, ENSG00000269388, LINC01530, ZNF331, LENG8-AS1, NAT14, ZNF524, FIZ1,
ZNF787, ZNF446, AC012313.7, TRIM28, RN7SL525P, SH3YL1, TMEM18, LPIN1, NBAS, ENSG00000223734, RPS13P4, ENSG00000227938, MEMO1, AC009236.1, ENSG00000289065, AC017083.1, DGUOK, MRPL53, SUCLG1, ENSG00000289076, TXNDC9, POLR1B, LINC01191, EPB41L5, HNMT,
PKP4-AS1, STK39, TLK1, METAP1D, HECW2, PGAP1, HSPE1-MOB4, ENSG00000290093, COPS7B, AC114812.2, ING5, FKBP1A, ENSG00000274322, MIR6869, UBOX5, FASTKD5, ENTPD6, NINL, AL035420.1, SACK1D, MYBL2, DNTTIP1, WFDC3, PEDS1-UBE2V1, GID8,
YTHDF1, GART, CBR3, PIGP, GET1, LOC101928796, AC004471.1, LOC105372988, SMTN, ENSG00000287236, MIR658, SGSM3, SCUBE1-AS1, GTSE1, GTSE1-DT, EDEM1, AC026202.2, AC026202.3, BTD, RPL15, RARB, TOP2B, MIR4442, OSBPL10-AS1, SLC25A38,
AC104850.2, TRAK1, SS18L2, ABHD5, TMEM42, MIR564, DHX30, GNAI2, HYAL3, NAA80, NPRL2, CYB561D2, ENSG00000272104, PHF7, BAP1, PRICKLE2-AS3, RIOX2, ENSG00000285635, FILIP1L, TMEM39A, MSL2, ATP1B3, RSRC1, TERC, Telomerase-vert,
AC084211.1, SNHG33, TMEM41A, TMEM41A-DT, ATP13A3, LMLN, ABCA11P, CTBP1-DT, AC147067.1, NSD2, CCDC149, RHOH, LIMCH1, ENSG00000287534, MOB1B-AS1, MRPL1, ANTXR2, C4orf36, PYURF, PIGY, PIGY-DT, HERC3, FAM13A, CYP2U1-AS1, MAD2L1,
ENSG00000250938, CCNA2, ENSG00000289869, ENSG00000288785, NDUFC1, NAA15, IRF2-DT, AC099343.4, ICE1, ICE1-DT, AC026785.3, ENSG00000251131, HMGCS1, ELOVL7, ENSG00000288936, HMGCR, AC008897.2, ANKDD1B, JMY, ZCCHC9, CKMT2-AS1, AC026726.1, SLF1, KIAA0825, GIN1,
PPIP5K2, STARD4, STARD4-AS1, LOC105379130, TNFAIP8, APBB3, SLC35A4, ENSG00000228737, RBM27, RBM27-POU4F3, ENSG00000241907, BOD1, ENSG00000280139, NEDD9, SIRT5, H2BC16P, H2BC17, H2AC17, APOM, BAG6, HSPA1A, HSPA1L, ATF6B, PHF1, TCP11,
PPARD, TEAD3, ZFAND3-DT, PEX6, MCM3, PHF3, OGFRL1, MTO1, BACH2, ENSG00000260271, FIG4, AK9, ENSG00000217041, CDK19, TUBE1, FAM229B, HBS1L, LOC124901405, BCLAF1, LOC102723690, CNKSR3, LOC101928868, TMEM106B, SP4, ENSG00000290069,
KLHL7, PALS2, HOTAIRM1, NOD1, EPDR1, ENSG00000188185, MIR6838, ENSG00000290114, LINC03011, KCTD7, ENSG00000284461, SBDS, CPSF4, GNB2, ATXN7L1, ZNF800, GCC1, LINC00513, STMP1, ACTR3B, ENSG00000289146, PRAG1, AC087269.3, C8orf74, ATP6V1B2,
C8orf58, GPAT4, ENSG00000253133, AP3M2, ENSG00000253330, CHMP4C, NDUFAF6, LAPTM4B, COX6C, AC105328.1, RNF19A, AP001330.1, AC068228.3, FBXO32, PTK2, ZNF517, RIC1, INCR1, AL162386.2, TUBB8P1, RIGI, UBAP2, ENSG00000288949, HINT2, RNF38,
FXN, ENSG00000285130, CTSL, LINC02843, RNF20, HSDL2, SNX30, WHRN, TNC, FBXW2, B3GALT9, LHX6, FPGS, NAIF1, INPP5E, MRPL41, ARSL, SAT1-DT, KRABD4, KANTR, ZXDB, TAF1, PGK1, CENPI, CLDN2,
TSC22D3, CD99L2, ENSG00000232725, IRAK1, MIR718, RAB39B, INTS11, CPTP, LINC01770, SSU72, SSU72-AS1, KCNAB2, SLC45A1, DISP3, AGTRAP, TMEM51, TMEM51-AS1, MICOS10, MICOS10-DT, ENSG00000270136, MUL1, LOC107984928, DHDDS, PIGV, TAF12,
EPB41, TMEM200B, C1orf216, AGO1, ZC3H12A, LITATS1, LINC02811, ENSG00000272145, CCDC30, ENSG00000288955, ATP6V0B, ENSG00000285649, SNORD46, MUTYH, TOE1, AL353771.1, LRRC8C, LRRC8C-DT, ENSG00000271949, RNPC3, RNPC3-DT, WDR47, GNAI3, ENSG00000290117, LAMTOR5,
RAP1A, AL591742.2, TRIM33, RNVU1-23, RNVU1-28, RNVU1-14, AC245014.3, LIX1L-AS1, RBM8A, ENSG00000280778, RNVU1-22, PLEKHO1, LYSMD1, ENSG00000163156, AL358472.3, UBE2Q1, PMVK, AL451085.1, SLC25A44, PMF1, PMF1-BGLAP, MEF2D, B4GALT3, AL592295.5, UHMK1,
RNU6-307P, NIBAN1, CSRP1, ZC3H11A, ZBED6, YOD1, MTARC2, AL513314.1, LINC00184, TASOR2, ENSG00000285988, TRDMT1, MIR1915, MLLT10, ENSG00000226200, AL133551.1, HKDC1, UNC5B-AS1, ZNF503, ZMIZ1-AS1, LIPA, HELLS, PGAM1, BTRC, NPM3,
LDB1, ENSG00000166272, MXI1, EIF3A, ENSG00000289126, SEC23IP, FAM24B-CUZD1, FAM24B, C10orf88B, C10orf90, RNH1, CD81, AC090587.2, TPP1, HTATIP2, DCDC1, CD44, CD44-DT, FJX1, CTNND1, ZFP91, DTX4, CYB561A3, CPSF7, SDHAF2,
ENSG00000256591, VPS51, POLA2, ENSG00000285816, AP000944.6, ENSG00000290061, AIP, NDUFV1, NDUFV1-DT, ALDH3B1, IGHMBP2, MRPL21, ENSG00000256007, ALG8, KCTD21-AS1, CCDC90B, ENSG00000255234, TMEM126B, CEP295, SLC35F2, LINC02725, SNX19, AC004803.1, ADIPOR2, AC005912.2,
GPRC5D-AS1, H4C16, SPX, MED21, SINHCAF, ALG10B, CPNE8, TUBA1B, LETMD1, KRT7-AS, EIF4B, PFDN5, ENSG00000288663, PRR13, ENSG00000257379, CBX5, HNRNPA1, MON2, MIRLET7IHG, AC048341.2, MIRLET7I, LINC01465, GNS, LLPH, LLPH-DT,
LINC02882, CAPS2, AC010201.1, UBE2N, SOCS2, SOCS2-AS1, CDK17, ACTR6, HSP90B1, MIR3652, ALDH1L2, CRY1, ENSG00000257221, ATP2A2, ANAPC7, ALDH2, TRAFD1, PTPN11, TBX3, PRKAB1, PXN, AC069209.1, AC069209.2, ENSG00000279283, ZNF26,
CRYL1, ABCC4, UBAC2, UBAC2-AS1, AL445649.1, ING1, PIP4P1, BCL2L2, TM9SF1, ENSG00000288820, GMPR2, NEDD8, NEDD8-MDP1, DTD2, ENSG00000203546, FBXO33, ENSG00000289208, PTGR2, ENSG00000258653, NEK9, AL049780.2, CALM1, UBR7, ANKRD9, CLBA1
